microRNA set: NONHSAG039345
Species: Homo sapiens
Database: miEAA, NPInter mature

microRNAs (2):
- hsa-miR-136-3p
- hsa-miR-381-3p
